Organism: Homo sapiens
Source: Probes & Drugs

Targets (4):
- BCR (BCR activator of RhoGEF and GTPase): biochemical pActivity 6.12; cellular pActivity 6.3
- ABL1 (ABL proto-oncogene 1, non-receptor tyrosine kinase): biochemical pActivity 6.12; cellular pActivity 6.3
- LYN (LYN proto-oncogene, Src family tyrosine kinase): biochemical pActivity 4.77
- SRC (SRC proto-oncogene, non-receptor tyrosine kinase): biochemical pActivity 4.88

Compound: ON044580
